eicosanoids
Homo sapiens, Harmonizome dataset GeneRIF Biological Term Annotations

Set type: biological term
Association: gene-biological term associations from literature-supported statements describing functions of genes
Measurement: association by literature curation

Genes (14):
ALOX5, ALOX5AP, CAMP, CERK, F2, F3, MMP9, PLA2G2A, PLA2G4A, PON1, PPARA, PTGS2, STK11, TLR4
